Organism: Homo sapiens
Source: GenCC gene-disease validity submissions

Genes (1):
- TOMM7 (translocase of outer mitochondrial membrane 7): limited (autosomal recessive, Ambry Genetics); moderate (autosomal recessive, Ambry Genetics); moderate (autosomal recessive, PanelApp Australia) PMID:36282599 PMID:36299998

Disease: Garg-Mishra progeroid syndrome
Identifier: MONDO:0957953
